Organism: Danio rerio
Source: Gene Ontology annotations
Aspect: biological process
Evidence codes: IGI genetic interaction; IMP mutant phenotype

Genes annotated directly (2):
- plxna2 (plexin A2): acts upstream of or within, IGI with ZFIN:ZDB-MRPHLNO-140821-3, ZFIN:ZDB-MRPHLNO-150427-2 PMID:24917502; IMP PMID:24917502
- sema6a (sema domain, transmembrane domain (TM), and cytoplasmic domain, (semaphorin) 6A): acts upstream of or within, IGI with ZFIN:ZDB-MRPHLNO-140821-3, ZFIN:ZDB-MRPHLNO-150427-2 PMID:24917502; IMP PMID:24917502

GO term: optic vesicle formation
The developmental process pertaining to the initial formation of the optic vesicle from the lateral wall of the forebrain. This process begins with the specific processes that contribute to the appearance of the vesicle and ends when the vesicle has evaginated. The optic vesicle is the evagination of neurectoderm that precedes formation of the optic cup.
Identifier: GO:0003403
Parent terms: is a anatomical structure formation involved in morphogenesis; part of optic vesicle morphogenesis; part of embryonic camera-type eye formation
